# ATF3

Organism: Homo sapiens
Source: miEAA, TransmiR Transcription factors precursor

microRNAs (353):
hsa-let-7a-2, hsa-mir-100, hsa-mir-10395, hsa-mir-10396a, hsa-mir-10398, hsa-mir-103a-1, hsa-mir-10400, hsa-mir-10525, hsa-mir-10526, hsa-mir-106b, hsa-mir-11401, hsa-mir-1180, hsa-mir-1184-1, hsa-mir-1208, hsa-mir-12119, hsa-mir-12126, hsa-mir-12133, hsa-mir-12136, hsa-mir-1227, hsa-mir-1234, hsa-mir-1236, hsa-mir-1237, hsa-mir-1243, hsa-mir-125b-1, hsa-mir-1267,
hsa-mir-1278, hsa-mir-1287, hsa-mir-1288, hsa-mir-1289-1, hsa-mir-1290, hsa-mir-1293, hsa-mir-1302-10, hsa-mir-1302-2, hsa-mir-1303, hsa-mir-1322, hsa-mir-139, hsa-mir-140, hsa-mir-146b, hsa-mir-1470, hsa-mir-148a, hsa-mir-149, hsa-mir-1537, hsa-mir-155, hsa-mir-17, hsa-mir-181c, hsa-mir-181d, hsa-mir-18a, hsa-mir-1908, hsa-mir-190a, hsa-mir-1910,
hsa-mir-1914, hsa-mir-194-1, hsa-mir-199a-2, hsa-mir-19a, hsa-mir-19b-1, hsa-mir-20a, hsa-mir-21, hsa-mir-2110, hsa-mir-215, hsa-mir-2276, hsa-mir-2277, hsa-mir-2278, hsa-mir-23b, hsa-mir-24-1, hsa-mir-2467, hsa-mir-25, hsa-mir-27b, hsa-mir-2909, hsa-mir-3064, hsa-mir-30b, hsa-mir-30d, hsa-mir-3115, hsa-mir-3121, hsa-mir-3122, hsa-mir-3128,
hsa-mir-3130-2, hsa-mir-3140, hsa-mir-3146, hsa-mir-3150a, hsa-mir-3153, hsa-mir-3158-1, hsa-mir-3159, hsa-mir-3162, hsa-mir-3163, hsa-mir-3165, hsa-mir-3174, hsa-mir-3175, hsa-mir-3176, hsa-mir-3177, hsa-mir-3178, hsa-mir-3180-1, hsa-mir-3180-2, hsa-mir-3180-3, hsa-mir-3183, hsa-mir-3184, hsa-mir-3188, hsa-mir-3190, hsa-mir-3191, hsa-mir-3192, hsa-mir-3193,
hsa-mir-3194, hsa-mir-320b-2, hsa-mir-324, hsa-mir-339, hsa-mir-33a, hsa-mir-33b, hsa-mir-3610, hsa-mir-3614, hsa-mir-3646, hsa-mir-3648-2, hsa-mir-3651, hsa-mir-3654, hsa-mir-3662, hsa-mir-3663, hsa-mir-3675, hsa-mir-3677, hsa-mir-3684, hsa-mir-378a, hsa-mir-378d-2, hsa-mir-3909, hsa-mir-3912, hsa-mir-3917, hsa-mir-3922, hsa-mir-3928, hsa-mir-3929,
hsa-mir-423, hsa-mir-4260, hsa-mir-4276, hsa-mir-4282, hsa-mir-4284, hsa-mir-4289, hsa-mir-4296, hsa-mir-4435-1, hsa-mir-4435-2, hsa-mir-4440, hsa-mir-4441, hsa-mir-4444-1, hsa-mir-4448, hsa-mir-4449, hsa-mir-4453, hsa-mir-4467, hsa-mir-4479, hsa-mir-4485, hsa-mir-4496, hsa-mir-4506, hsa-mir-4512, hsa-mir-4516, hsa-mir-451b, hsa-mir-4521, hsa-mir-4523,
hsa-mir-4530, hsa-mir-4638, hsa-mir-4642, hsa-mir-4644, hsa-mir-4645, hsa-mir-4646, hsa-mir-4647, hsa-mir-4653, hsa-mir-4657, hsa-mir-4665, hsa-mir-4666a, hsa-mir-4669, hsa-mir-4677, hsa-mir-4678, hsa-mir-4685, hsa-mir-4691, hsa-mir-4695, hsa-mir-4710, hsa-mir-4716, hsa-mir-4720, hsa-mir-4721, hsa-mir-4723, hsa-mir-4727, hsa-mir-4730, hsa-mir-4733,
hsa-mir-4738, hsa-mir-4744, hsa-mir-4745, hsa-mir-4749, hsa-mir-4750, hsa-mir-4756, hsa-mir-4761, hsa-mir-4775, hsa-mir-4777, hsa-mir-4781, hsa-mir-4782, hsa-mir-4784, hsa-mir-4786, hsa-mir-4793, hsa-mir-4804, hsa-mir-4999, hsa-mir-5001, hsa-mir-5004, hsa-mir-5008, hsa-mir-5009, hsa-mir-5010, hsa-mir-5047, hsa-mir-5087, hsa-mir-5090, hsa-mir-5091,
hsa-mir-5093, hsa-mir-5094, hsa-mir-5191, hsa-mir-544b, hsa-mir-548aa-2, hsa-mir-548aq, hsa-mir-548at, hsa-mir-548e, hsa-mir-548f-3, hsa-mir-548o-2, hsa-mir-548s, hsa-mir-548u, hsa-mir-554, hsa-mir-5584, hsa-mir-5587, hsa-mir-559, hsa-mir-564, hsa-mir-568, hsa-mir-5692b, hsa-mir-5697, hsa-mir-5698, hsa-mir-5700, hsa-mir-5702, hsa-mir-580, hsa-mir-583,
hsa-mir-588, hsa-mir-589, hsa-mir-590, hsa-mir-591, hsa-mir-593, hsa-mir-597, hsa-mir-6070, hsa-mir-6079, hsa-mir-6081, hsa-mir-6084, hsa-mir-609, hsa-mir-6090, hsa-mir-611, hsa-mir-612, hsa-mir-613, hsa-mir-6132, hsa-mir-614, hsa-mir-616, hsa-mir-6165, hsa-mir-619, hsa-mir-623, hsa-mir-630, hsa-mir-632, hsa-mir-636, hsa-mir-642a,
hsa-mir-647, hsa-mir-6504, hsa-mir-6508, hsa-mir-6511a-1, hsa-mir-6511a-2, hsa-mir-6511a-3, hsa-mir-6512, hsa-mir-6514, hsa-mir-6516, hsa-mir-6529, hsa-mir-661, hsa-mir-663a, hsa-mir-664a, hsa-mir-6719, hsa-mir-6728, hsa-mir-6731, hsa-mir-6732, hsa-mir-6741, hsa-mir-6742, hsa-mir-6743, hsa-mir-6748, hsa-mir-6753, hsa-mir-6754, hsa-mir-6755, hsa-mir-6756,
hsa-mir-6758, hsa-mir-6759, hsa-mir-6766, hsa-mir-6770-1, hsa-mir-6770-2, hsa-mir-6770-3, hsa-mir-6776, hsa-mir-6777, hsa-mir-6779, hsa-mir-6782, hsa-mir-6784, hsa-mir-6789, hsa-mir-6796, hsa-mir-6802, hsa-mir-6803, hsa-mir-6804, hsa-mir-6806, hsa-mir-6810, hsa-mir-6816, hsa-mir-6817, hsa-mir-6823, hsa-mir-6825, hsa-mir-6827, hsa-mir-6831, hsa-mir-6832,
hsa-mir-6836, hsa-mir-6843, hsa-mir-6846, hsa-mir-6849, hsa-mir-6850, hsa-mir-6855, hsa-mir-6856, hsa-mir-6859-1, hsa-mir-6859-3, hsa-mir-6860, hsa-mir-6864, hsa-mir-6865, hsa-mir-6866, hsa-mir-6874, hsa-mir-6875, hsa-mir-6878, hsa-mir-6879, hsa-mir-6882, hsa-mir-6883, hsa-mir-6889, hsa-mir-6892, hsa-mir-7106, hsa-mir-7109, hsa-mir-711, hsa-mir-7113,
hsa-mir-7114, hsa-mir-7161, hsa-mir-744, hsa-mir-760, hsa-mir-761, hsa-mir-7704, hsa-mir-7844, hsa-mir-7846, hsa-mir-7848, hsa-mir-7850, hsa-mir-7851, hsa-mir-7854, hsa-mir-7974, hsa-mir-7976, hsa-mir-8075, hsa-mir-8078, hsa-mir-8082, hsa-mir-8086, hsa-mir-877, hsa-mir-92a-1, hsa-mir-92b, hsa-mir-93, hsa-mir-937, hsa-mir-939, hsa-mir-940,
hsa-mir-943, hsa-mir-9898, hsa-mir-9986
